Organism: Mus musculus
Source: miEAA, GO Annotations indirect mature

microRNAs (13):
- mmu-let-7b-5p
- mmu-miR-223-3p
- mmu-miR-297a-5p
- mmu-miR-297b-5p
- mmu-miR-297c-5p
- mmu-miR-448-3p
- mmu-miR-466f-3p
- mmu-miR-467f
- mmu-miR-669f-3p
- mmu-miR-669h-3p
- mmu-miR-669i
- mmu-miR-669j
- mmu-miR-669k-3p

microRNA set: apical tubulobulbar complex (GO:0061828)
